Organism: Homo sapiens
Source: Harmonizome dataset PFOCR Pathway Figure Associations 2024
Set type: pathway
Association: protein-pathway associations extracted from figures in published literature
Measurement: association by literature curation

Genes (24):
SMAD5, NODAL, SMAD1, PITX2, SI, SMURF1, RBX1, SMURF2, TNF, SMAD2, RHOA, ROCK1, SMAD6, SMAD3, THBS1, CUL1, E2F4, MYC, SKP1, SMAD4, IFNG, SMAD7, FST, TGFBR1

Set: PMC2586935__F4
TGFB pathway as affected by IGF2 administration based on Pathway-Express (Pathway Figure Optical Character Recognition, )
Study: PMC2586935
Link: https://pfocr.wikipathways.org/figures/PMC2586935__F4.html
